Disease: autosomal dominant intellectual developmental disorder 70
Species: Homo sapiens
Database: Rat Genome Database disease ontology annotations
Description: An autosomal dominant intellectual developmental disorder characterized by mild global developmental delay, moderately impaired intellectual disability with speech difficulties, and behavioral abnormalities that has material basis in a specific heterozygous missense mutation (R1740Q) in the SETD2 gene on chromosome 3p21.
Identifier: DOID:0061043
Synonyms: MRD70
Parent terms: is a autosomal dominant intellectual developmental disorder
Evidence codes: IAGP association of genotype and phenotype

Genes annotated directly (1):
- SETD2 (SET domain containing 2, histone lysine methyltransferase): IAGP from OMIM; IAGP from ClinVar PMID:25741868; IAGP from ClinVar PMID:32710489
